Organism: Homo sapiens
Source: Probes & Drugs

Targets (6):
- FFP: biochemical pActivity 4.1
- DRD2 (dopamine receptor D2): antagonist
- DRD5 (dopamine receptor D5): antagonist
- HTR2A (5-hydroxytryptamine receptor 2A): antagonist; drug target
- DRD1 (dopamine receptor D1): antagonist
- RORC (RAR related orphan receptor C): biochemical pActivity 5.3

Compound: CARPHENAZINE
